Organism: Homo sapiens
Source: Harmonizome dataset Pathway Commons Protein-Protein Interactions
Set type: interacting protein
Association: protein-protein associations from low-throughput or high-throughput protein-protein interaction data
Measurement: association by data aggregation

Genes (406):
DCAF11, ILF3, NR0B1, IQGAP2, PLCD3, SPTBN1, PSMD14, ING2, MAD2L1, CPSF1, OLA1, UNG, SRP68, ING1, VSNL1, ELMO1, TLN1, HUWE1, EP300, PKM, STRN3, COPS9, BTBD2, MYH14, LTN1,
LRR1, CKS1B, SIN3B, MED4, RARA, ERCC3, COPA, CCDC22, IQGAP1, ANKRD13A, LRRC14, PRKDC, PFKL, RAN, CSNK2A1, CRBN, MYH9, IPO4, DYNC1I2, FANCI, LDHA, SMG1, GFER, DCAF4, CSE1L,
FBXW9, SUPT16H, THRA, PLEK2, KLHL13, FUBP1, PYGB, USP11, CLPB, MAP3K10, ACTB, MYO1E, KLHL9, CLTC, PSMD2, MYH11, GLMN, AP1B1, ZYG11B, CCNA2, BABAM1, ACTN1, CLTCL1, COPB2, TPT1,
SEC23A, SGTA, NR2F1, IRF5, ABRAXAS2, XPOT, GTF2H2, COPS3, ACTG1, PDXK, ARCN1, SRP72, FBXO7, KCTD3, ABCA1, RAC2, COPS7B, RSU1, PSMC4, RXRA, PLA2G4A, TNPO1, DTL, SMN2, MID1,
SEPHS1, PSMD3, CYFIP1, PMPCA, GEMIN2, CDC16, IKBKE, CAPG, PSMD4, DDB2, XPO5, BAG6, SERBP1, CAPZB, SRP14, PFAS, GPS1, AR, IRF8, SNAI1, MYO1F, THNSL1, UBQLN1, KIF5B, NCKAP1,
DCAF8, USP9Y, FEM1B, ESYT1, SHKBP1, ZW10, SLAIN2, GAPVD1, IRF6, PSMC5, EHD1, TALDO1, KNTC1, MSN, AGR2, UBA1, SEPTIN7, ACSS2, COG4, NADSYN1, MYO1C, PRPS2, PSMD11, UBE2O, FLNB,
TP53, MROH1, ACTA2, TAGLN2, TULP3, PCNA, XPO1, SKP2, MINPP1, EFHD2, PRKCA, SEPTIN9, UIMC1, NEDD8, BABAM2, SNX2, WDR11, FASN, KLHL24, BARD1, STAT1, PRDX1, ERP44, COPS8, LIN7C,
MYC, ZMYM6, OSBP, F7, IQGAP3, WRAP73, ANAPC4, NAE1, MAPK8, ARHGAP1, PSMA6, RBBP7, PSMD12, JUN, RACK1, ELOC, LGALS4, NFKBIA, CDK1, STARD10, NEDD4, COPS5, LAP3, TPM3, BZW2,
PSME3, ANXA2, AP3S1, NIF3L1, EPB41L2, FNTB, CLTA, FBXO11, KLHL20, COPS7A, TKFC, CPNE1, MAP7, PCBP1, ANAPC1, DNM2, PRKD1, SET, UBA3, ARHGDIB, PSMD6, COPG2, EHBP1L1, FIG4, PFKP,
COP1, FBXO17, SERPINB1, PLS1, PSMD7, CFL1, FANCD2, BTBD1, PAAF1, ASAH1, ATP6V1B2, PPIB, UNC45A, PDIA3, CBS, CEP170, CAND1, H4C6, BAG5, ABRAXAS1, IRS2, CUL5, RAB5B, ST13P4, TOR1AIP2,
MED23, SCP2, PFKFB2, FBXO22, THRB, MYL12B, VAC14, PSMC3, ECPAS, DNAAF5, TRIP11, RAB10, MAX, GPA33, COPZ1, SSU72, RAB7A, CUL1, BPNT1, CUL4A, DCAF1, MYL6, COG1, G6PD, DRG1,
RAB5C, HMGB1, CSNK2B, DCUN1D1, RCC2, GPN1, PHGDH, DPY30, ANXA7, PSMD1, CUL3, BRCC3, PTER, TTC39B, GAPDH, MVB12A, SENP8, GEMIN7, TP53I3, DYNC1H1, MYO1B, TRIM28, KLHL15, ACACA, ANXA11,
KLHL22, PSMC1, COPB1, PSMA7, WDR48, RAB11B, ANKRD17, PSMC2, FLNC, ALB, ZMYM4, NTPCR, EIF3E, ENO1, PPP2R1A, CREBBP, CAPZA2, UCHL3, FBXO6, MYO6, RNF20, CASP3, STAT3, SIN3A, NOP53,
KPNB1, PSMD5, DDB1, SEPTIN2, IPO5, RAB11A, BTBD9, GNE, ARRB1, RAC1, COPS6, GDI1, ARFGEF2, KLHL8, XPO7, EZR, DYNC1LI1, VDR, FLNA, C11orf58, EXOC4, PIP4K2C, SPTAN1, CUL4B, CDK4,
ANKHD1, VPS35, KLHL42, BZW1, FBXW4, DSTN, CUL2, LASP1, NPM1, MAPK3, CES2, COG6, ATP6V1H, AIMP1, CASK, PFKM, RFC4, SERPINB6, CD9, GEMIN6, GEMIN4, ARF1, NUDCD3, NCOR1, PSMD10,
DCTN2, COPS4, COPG1, DTYMK, CAPZA1, DDX20, EPB41L1, ACSL4, PPIA, PDCD6, PAICS, UBC, COASY, TAF1, MX1, GRK5, ANPEP, TMPO, OXSR1, KLHL18, ERCC8, MYL6B, NAP1L1, KLC4, UBXN1,
ALYREF, DDA1, FBXO44, H3C2, NRDC, PLIN3

Gene list: COPS2
COP9 signalosome subunit 2.  (NCBI Entrez Gene Database, 9318)
Link: http://www.ncbi.nlm.nih.gov/gene/9318
